Gene list: PMC4904359-12915 2016 267 MOESM12 ESM.xlsx-LEUTX DOWN-All Significantly Up Regulated Genes Determined By DESeq2 Fold Change Greater Than 1 25 Going Down From An FPKM Of At Least 2
Species: Homo sapiens
Database: Enrichr library Rummagene signatures
Study: PMC4904359
Set type: gene sets mined from supplementary tables of open-access papers
Resource: https://rummagene.com/

Labelled up (727):
ABL2, ABLIM3, ACE, ACKR4, ACTN2, ACYP2, ADAM19, ADAP1, ADGRL4, ADNP2, ADPRM, ADPRS, ADRB2, AEN, AFTPH, AGRN, AHRR, AIM2, AKAP8L, AMBRA1, ANKRA2, ANKRD10, ANKRD49, ANO3, AP5B1,
AP5Z1, APBA3, APOBEC3B, APOBEC3D, APOBEC3F, APOBEC3G, APOBEC3H, APOL1, APOL2, APOL3, APOL4, APOL6, AQP9, AREG, ARHGAP22, ARHGAP26, ARHGEF40, ARID4B, ARL4C, ARL5B, ARRDC1, ARRDC3, ARRDC4, ASNS, ATF3,
ATF4, ATG4D, ATOSA, ATP10A, ATP6V1B2, B2M, B3GNT5, BACH1, BAIAP2L2, BATF2, BATF3, BBC3, BCL10, BCL7A, BEX1, BEX2, BEX4, BIRC3, BLTP3A, BMAL1, BMAL2, BMP2, BRAF, BRD1, BRPF1,
BST2, BTG2, BTN2A1, BTN2A2, BTN2A3P, C1S, C3, CALCRL, CAMK2D, CAMK2N1, CAPN3, CASP1, CASP4, CASP5, CASP7, CBLL1, CBLL2, CCDC174, CCDC85B, CCL2, CCL20, CCL5, CCNG2, CCNL1, CCNT2,
CD68, CD7, CD79A, CD83, CDH13, CDK5R1, CDK8, CDKN1B, CDKN2A, CDKN2AIP, CDKN2B, CEBPG, CEP95, CFB, CFH, CHAC1, CHD2, CHIC2, CHKB, CHMP5, CHST2, CITED4, CKB, CLCN6, CLCN7,
CLDN15, CLK1, CLSTN3, CMKLR2, CMPK2, CNIH3, CNP, COL15A1, COL6A1, COL6A2, CPEB2, CPEB4, CREB5, CREBRF, CRYL1, CRYM, CSGALNACT2, CTSK, CTSL, CTSS, CTSV, CWC25, CXCL1, CXCL10, CXCL11,
CXCL2, CXCL3, CYLD, CYP19A1, CYTH1, DBNDD2, DCP1A, DDB2, DDIT3, DDX60, DENND3, DEPDC7, DHX58, DNAI4, DNAJB5, DSP, DTX3L, DUSP16, E2F7, EDNRA, EFNB2, EGR1, EHD4, EIF2AK2, ELF1,
ELFN1, ENPEP, EPC1, EPGN, EPSTI1, ERAP1, EREG, ERN1, ESM1, ETS2, ETV4, FAM110A, FAM117A, FBXO6, FEM1C, FGF1, FGF5, FICD, FILIP1L, FLCN, FLT3LG, FMR1, FNIP1, FNIP2, FOSL1,
FOXC2, FOXF1, FRS2, FZD7, FZD8, GABRE, GADD45A, GADD45B, GBP1, GBP2, GBP3, GBP5, GCA, GDNF, GEM, GET4, GMPR, GON4L, GORAB, GPC4, GPR176, GRPEL2, GSDMD, H1-0, H1-10,
H2AC4, H2AC8, H2BC11, H2BC18, H2BC5, H3-3A, H3-5, H4C1, H4C11, H4C12, H4C13, H4C14, H4C15, H4C16, H4C2, H4C3, H4C4, H4C5, H4C6, H4C8, H4C9, HAS2, HBEGF, HDAC9, HDX,
HELQ, HELZ2, HERC6, HES7, HIF3A, HINFP, HIP1R, HIVEP2, HLA-DOB, HMGA2, HMGCS1, HS3ST2, HSD17B2, HSPB7, HSPBAP1, ICAM1, IER2, IFI27, IFI27L1, IFI27L2, IFI30, IFI35, IFI44, IFI44L, IFIH1,
IFIT1, IFIT1B, IFIT2, IFIT3, IFITM1, IFITM2, IFITM3, IFNB1, IFNE, IFRD1, IKZF5, IL15RA, IL17RC, IL17RE, IL18R1, IL24, IL7R, IMPA1, ING3, INHBA, INSIG1, INTS2, IRAK2, IRAK4, IRF1,
IRF2, IRF7, IRF9, ISG15, ISG20, ITGA10, ITGA2, ITPKA, ITPR3, ITPRIP, JDP2, JUN, JUNB, KANSL1L, KCNMA1, KDM6A, KDM6B, KDSR, KHDC4, KLF10, KLF11, KLF15, KLF3, KLF4, KLHL26,
LAP3, LARP6, LGALS3BP, LGALS9, LGALS9B, LGALS9C, LIF, LIG4, LIMK2, LMO4, LOXL3, LPCAT2, LRIF1, LRRC32, LRRC37A, LRRC37A2, LRRC37A3, LRRC37B, LRRC49, LRSAM1, LSMEM1, LY6E, MAFF, MAFG, MAFK,
MAP2, MAST4, MBP, MCOLN1, MCUB, MDK, MED26, MET, METTL25B, MFSD12, MGLL, MIER1, MITD1, MMP10, MMP14, MMP19, MNDA, MORC3, MOV10, MSANTD3, MSX2, MTCL3, MTHFD2L, MX1, MX2,
MXD1, MYD88, MYLIP, N4BP1, NAGS, NAMPT, NAPA, NAV3, NCOA7, NEBL, NEU1, NFE2L3, NFKB1, NFKB2, NFKBIA, NFKBIB, NFKBIE, NFKBIL1, NFKBIZ, NGF, NHERF2, NLRC5, NLRP1, NMI, NOCT,
NR1D1, NR1D2, NR3C1, NREP, NRG1, NTM, NTSR1, NUDT17, NUPR1, OAS1, OAS2, OAS3, OASL, OFD1, OGFR, OPTN, OTUD3, PABIR3, PAG1, PAN2, PARP10, PARP12, PARP14, PARP6, PARP8,
PARP9, PATL1, PATL2, PCDH18, PCF11, PCGF5, PDE9A, PENK, PHF11, PHGDH, PIM3, PIP4P1, PLA2G4A, PLA2G4C, PLD6, PLEKHA4, PLEKHF1, PLEKHF2, PLEKHM1, PLEKHM2, PLEKHO1, PLK2, PLPP2, PLSCR1, PMAIP1,
PML, PNPT1, PODXL, POU2F2, PPM1D, PPM1K, PPP1R14C, PPP1R15A, PPP1R18, PPP3CC, PRDM1, PRICKLE1, PRKD2, PRR16, PRRX1, PSAT1, PSMB8, PSMB9, PSME1, PSME2, PTBP2, PTGER4, PTGIR, PTGS2, PWWP2B,
PXDC1, PYHIN1, RAB9A, RAC3, RALA, RASAL2, RBCK1, RBM43, RCAN1, REC8, RELB, RENBP, RGMB, RGS17, RGS2, RGS20, RGS3, RICTOR, RIGI, RIOK3, RIPK2, RIPOR2, RIT1, RLF, RND3,
RNF114, RNF19B, RNF213, RP9, RPS6KC1, RRAGB, RRAGC, RSAD2, RSRC2, RTP4, RUBCN, RYBP, S1PR3, SACK1G, SALL1, SAMD9L, SAMHD1, SCG5, SDSL, SECTM1, SEMA3A, SEMA3F, SERPINB10, SERPINB2, SERPINB8,
SERTAD1, SERTAD2, SESN2, SFRP2, SGIP1, SH2D5, SHANK3, SHFL, SHOX2, SIX1, SLC13A3, SLC15A3, SLC16A4, SLC16A6, SLC1A3, SLC25A25, SLC25A28, SLC31A2, SLC38A1, SLC3A2, SLC6A15, SLC6A9, SLC7A5, SLC9A8, SLC9A9,
SLCO4A1, SMAD7, SMURF1, SNAPC1, SNX16, SNX9, SP100, SP110, SPAG9, SPATA2, SPRY2, SPSB1, SQSTM1, STAMBP, STAT1, STAT2, STK16, STMN3, STX1A, STX3, SULT1B1, SYBU, SYNE1, SYT7, TAF1D,
TAP1, TAP2, TAPBP, TAPBPL, TAPT1, TBC1D15, TBCC, TBKBP1, TBX21, TCEAL7, TDRD7, TEKTIP1, TENT2, TENT5A, TEPSIN, TET3, TFEB, THAP1, THAP2, THEMIS2, THUMPD2, TICAM1, TIPARP, TIPE3, TJAP1,
TJP2, TLDC2, TLNRD1, TLR2, TLR3, TMEFF2, TMEM128, TMEM132A, TMEM140, TMEM154, TMEM176A, TMEM176B, TMEM255B, TMEM265, TMEM268, TMEM35A, TMEM47, TMEM62, TNFAIP3, TNFRSF10A, TNFRSF10B, TNFRSF10C, TNFRSF10D, TNFRSF12A, TNFRSF14,
TNFSF13B, TNXA, TNXB, TOGARAM1, TRAF1, TRANK1, TREX1, TRIB3, TRIM21, TRIM25, TRIM69, TSC22D1, TSC22D3, TSLP, TTLL11, TUT7, TXNIP, TYMP, TYW5, UBA7, UBC, UBE2L6, UBL3, ULBP1, ULBP2,
ULBP3, UNC5B, UNC93B1, UPP1, USP18, USP41P, UST, UVRAG, VAMP1, VCPIP1, VEGFC, VGF, VPS11, VSTM2L, WARS1, WASH2P, WASH3P, WASH4P, WASH6P, WASHC1, WHAMM, WLS, WTAP, XAF1, XPC,
XRN1, YAF2, YARS1, YOD1, YY1AP1, ZBTB17, ZBTB21, ZBTB48, ZBTB49, ZBTB6, ZC3H12C, ZC3HAV1, ZCCHC10, ZCCHC2, ZCCHC3, ZFYVE26, ZNF124, ZNF136, ZNF202, ZNF212, ZNF213, ZNF23, ZNF267, ZNF274, ZNF281,
ZNF296, ZNF316, ZNF317, ZNF35, ZNF383, ZNF385A, ZNF410, ZNF418, ZNF419, ZNF436, ZNF438, ZNF521, ZNF557, ZNF558, ZNF597, ZNF608, ZNF654, ZNF670, ZNF689, ZNF697, ZNF707, ZNF773, ZNF878, ZNF880, ZNFX1,
ZSCAN12, ZSWIM4
